Organism: Homo sapiens
Source: GenCC gene-disease validity submissions

Genes (1):
- GNA11 (G protein subunit alpha 11): limited (autosomal dominant, Ambry Genetics); strong (autosomal dominant, Genomics England PanelApp) PMID:23222959 PMID:26729423; strong (autosomal dominant, Labcorp Genetics (formerly Invitae)) PMID:23802516 PMID:26729423; supportive (autosomal dominant, Orphanet) PMID:23802516; 1 more

Disease: familial hypocalciuric hypercalcemia 2
Identifier: MONDO:0007792
